Organism: Saccharomyces cerevisiae S288C
Source: Alliance of Genome Resources disease annotations
Evidence codes: IEA electronic annotation

Associated genes (3):
- MGT1 (methylated-DNA--protein-cysteine methyltransferase): implicated via orthology, IEA based on MGMT (Hsa) | marker via orthology, IEA based on MGMT (Hsa)
- OGG1 (8-oxoguanine glycosylase OGG1): implicated via orthology, IEA based on OGG1 (Hsa)
- RAD3 (TFIIH/NER complex ATP-dependent 5'-3' DNA helicase subunit RAD3): implicated via orthology, IEA based on ERCC2 (Hsa)

Further genes annotated to more specific terms (8):
ARP3, CDC28, COF1, EST2, GLT1, MAD3, STE6, TSC11

Disease: gallbladder disease
A gastrointestinal system disease that is located in the gallbladder.
Identifier: DOID:0060262
Synonyms: gall bladder disease; Gall Bladder Diseases; gallbladder diseases
Parent terms: is a biliary tract disease
Child terms with annotated genes: cholelithiasis (1); opisthorchiasis (1); Gallbladder Neoplasms (7); Gallbladder Disease 1 (1)
